Gene group: Immunoglobulin lambda locus at 22q11.2 (IGL)
Species: Homo sapiens
Database: HGNC gene groups
Description: The IGL locus is at 22q11.2 and contains IGLV (variable) genes, IGLJ (joining) genes and IGLC (constant) genes. References: PMID:11872955, PMID:24600447.
Identifier: HGNC group 353
Parent terms: subgroup of Immunoglobulin lambda (IGL)

Members (89):
IGLVIV-66-1, IGLVVII-41-1, IGLVI-68, IGLV1-41, IGLV5-37, IGLV2-33, IGLV3-17, IGLV3-16, IGLV3-6, IGLV3-7, IGLC7, IGLV3-1, IGLV4-60, IGLVI-70, IGLV2-28, IGLC4, IGLV7-43, IGLV3-22, IGLJ2, IGLV4-3, IGLVIV-53, IGLV2-8, IGLV1-44, IGLC6, IGLJ5,
IGLV1-47, IGLV3-9, IGLV3-26, IGLV3-2, IGLV7-46, IGLV3-19, IGLV3-4, IGLV10-54, IGLV11-55, IGLVI-56, IGLV3-27, IGLVI-63, IGLV5-39, IGLV3-32, IGLV1-50, IGLV3-30, IGLC5, IGLV3-25, IGLJ4, IGLV3-12, IGLV5-45, IGLV7-35, IGLVI-38, IGLV5-52, IGLJ7,
IGLV2-5, IGLC2, IGLV10-67, IGLV1-40, IGLV3-29, IGLVV-66, IGLVVI-22-1, IGLC1, IGLVIV-59, IGLV5-48, IGLV8-61, IGLV2-34, IGLVV-58, IGLV1-36, IGLVI-42, IGLVVI-25-1, IGLV6-57, IGLJ3, IGLV2-18, IGLVIV-65, IGLV3-10, IGLV9-49, IGLV4-69, IGLV3-24, IGLV2-11,
IGLJ1, IGLV3-31, IGLV2-23, IGL, IGLV3-15, IGLV1-62, IGLJ6, IGLVI-20, IGLV1-51, IGLC3, IGLV3-21, IGLV2-14, IGLVIV-64, IGLV3-13
